# ubiquitin-protein transferase activity

Organism: Drosophila melanogaster
Source: Gene Ontology annotations
Aspect: molecular function
Evidence codes: IBA biological aspect of ancestor; IDA direct assay; IEA electronic annotation; IGI genetic interaction; IMP mutant phenotype; ISS sequence or structural similarity; NAS non-traceable author statement; TAS traceable author statement

Catalysis of the transfer of ubiquitin from one protein to another via the reaction X-Ub + Y = Y-Ub + X, where both X-Ub and Y-Ub are covalent linkages.

Genes annotated directly (24):
- CG13442 (uncharacterized protein): enables, IBA
- CG17717 (uncharacterized protein): enables, IBA
- Cnot4 (CCR4-NOT transcription complex subunit 4): enables, IEA; IBA
- Diap1 (Death-associated inhibitor of apoptosis 1): enables, TAS PMID:22304967
- Diap2 (Death-associated inhibitor of apoptosis 2): enables, TAS
- Kaz (Katazuke): contributes to, IBA | enables, IEA
- Kpc1 (Kip1 ubiquitination-promoting complex subunit 1): enables, IEA; IBA
- mdlc (midlife crisis): enables, IBA
- mib1 (mind bomb 1): enables, NAS PMID:15829515; TAS; IEA
- Nedd4 (Nedd4): enables, NAS PMID:12165468; NAS PMID:15620649; IEA
- neur (neuralized): enables, TAS
- Nse1 (Non-SMC element 1): enables, ISS; IBA
- Pli (Pellino): enables, IMP (has input Myd88) PMID:24632597
- POSH (Plenty of SH3s): enables, IDA PMID:16179944
- Prp19 (Pre-RNA processing factor 19): enables, IEA; ISS; IBA
- Rnf146 (Ring finger protein 146): enables, IBA; IEA; ISS PMID:21478859
- Roc1a (Regulator of cullins 1a): enables, IGI with SGD:S000005493 PMID:11500045
- Sou (Souji): contributes to, IBA | enables, IEA
- Su(dx) (Suppressor of deltex): enables, IEA; ISS PMID:10353900
- tn (thin): enables, ISS PMID:23071324
- Ubc2 (Ubiquitin conjugating enzyme 2): enables, IGI with SGD:S000000286 PMID:8576256; IGI with SGD:S000002466 PMID:8576256; IEA; ISS PMID:8576256
- Ubc4 (Ubiquitin conjugating enzyme 4): enables, ISS PMID:11862484
- Ubc6 (Ubiquitin conjugating enzyme 6): enables, ISS PMID:1902572
- Ubc84D (Ubiquitin conjugating enzyme 84D): enables, ISS; ISS PMID:8703090

Genes annotated directly: enables, IEA (21):
Traf6, ben, CG3473, Ube4B, CG5087, ari-1, Ufd4, mib2, Bre1, Mul1, Bruce, Ube4A, RNF220, Ube3a, STUB1, hyd, Ubc7, Hecw, park, Fancl, Herc4

Genes annotated directly: enables, ISS (30):
- CG16781 (uncharacterized protein)
- Iru (Iruka)
- mei-P26 (meiotic P26)
- CG32847 (uncharacterized protein)
- Vps11 (Vacuolar protein sorting 11)
- sinah (sina homologue)
- CG7220 (uncharacterized protein)
- CG5347 (uncharacterized protein)
- Rnf11 (Ring finger protein 11)
- Sce (Sex combs extra)
- CG7747 (uncharacterized protein)
- CG13344 (uncharacterized protein)
- CG5823 (uncharacterized protein)
- CG5440 (uncharacterized protein)
- Mkrn1 (Makorin 1)
- CG12477 (uncharacterized protein)
- CG2681 (uncharacterized protein)
- CG10761 (uncharacterized protein)
- CG40045 (uncharacterized protein)
- CG7376 (uncharacterized protein)
- CG5334 (uncharacterized protein)
- CG17030 (uncharacterized protein)
- sina (seven in absentia)
- Ubr1 (Ubr1 ubiquitin ligase)
- elgi (early girl)
- Ubc87F (Ubiquitin conjugating enzyme 87F)
- snama (something that sticks like glue)
- Hakai (hakai)
- CG9855 (uncharacterized protein)
- CG17991 (uncharacterized protein)

Genes annotated directly: enables, IEA; ISS (19):
- ari-2 (ariadne 2)
- Cbl (Cbl proto-oncogene)
- CG12362 (uncharacterized protein)
- CG13481 (uncharacterized protein)
- CG14983 (uncharacterized protein)
- CG17329 (uncharacterized protein)
- CG2218 (uncharacterized protein)
- CG31807 (uncharacterized protein)
- CG33144 (uncharacterized protein)
- CG33552 (uncharacterized protein)
- CG3356 (uncharacterized protein)
- CG4238 (uncharacterized protein)
- CG9014 (uncharacterized protein)
- ctrip (circadian trip)
- HERC2 (HECT and RLD domain containing protein 2)
- HUWE1 (HECT, UBA and WWE domain containing E3 ubiquitin protein ligase 1)
- LUBEL (Linear Ubiquitin E3 ligase)
- mus302 (mutagen-sensitive 302)
- Smurf (SMAD specific E3 ubiquitin protein ligase)

Genes annotated directly: enables, ISS; IEA (5):
CG2924, CG7694, Mrgn1, Rchy1, UbcE2H

Complexes and other annotated entities (1):
- PEX2-PEX10-PEX12 ubiquitin ligase complex: enables, NAS PMID:22758915

Further genes annotated to more specific terms (84):
- APC10 (Anaphase Promoting Complex subunit 10)
- bon (bonus)
- CG10254 (uncharacterized protein)
- CG10862 (uncharacterized protein)
- CG10916 (uncharacterized protein)
- CG11360 (uncharacterized protein)
- CG11414 (uncharacterized protein)
- CG12099 (uncharacterized protein)
- CG1317 (uncharacterized protein)
- CG13605 (uncharacterized protein)
- CG13994 (uncharacterized protein)
- CG14435 (uncharacterized protein)
- CG14646 (uncharacterized protein)
- CG14739 (uncharacterized protein)
- CG15141 (uncharacterized protein)
- CG15286 (uncharacterized protein)
- CG15814 (uncharacterized protein)
- CG17019 (uncharacterized protein)
- CG17721 (uncharacterized protein)
- CG2574 (uncharacterized protein)
- CG2617 (uncharacterized protein)
- CG2991 (uncharacterized protein)
- CG31642 (uncharacterized protein)
- CG31835 (uncharacterized protein)
- CG32369 (uncharacterized protein)
- CG34308 (uncharacterized protein)
- CG34375 (uncharacterized protein)
- CG3526 (uncharacterized protein)
- CG3894 (uncharacterized protein)
- CG4080 (uncharacterized protein)
- CG42585 (uncharacterized protein)
- CG43058 (uncharacterized protein)
- CG4325 (uncharacterized protein)
- CG44271 (uncharacterized protein)
- CG4502 (uncharacterized protein)
- CG5555 (uncharacterized protein)
- CG6179 (uncharacterized protein)
- CG6923 (uncharacterized protein)
- CG7326 (uncharacterized protein)
- CG7656 (uncharacterized protein)
- CG8141 (uncharacterized protein)
- CG8188 (uncharacterized protein)
- CG8419 (uncharacterized protein)
- dah (discontinuous actin hexagon)
- dgrn (degringolade)
- dnr1 (defense repressor 1)
- dor (deep orange)
- dx (deltex)
- eff (effete)
- elfless (elfless)
- gol (goliath)
- gzl (godzilla E3 ubiquitin protein ligase)
- hiw (highwire)
- I-3 (Inhibitor-3)
- Kcmf1 (Potassium channel modulatory factor 1)
- lmgA (lemming A)
- Ltn1 (Listerin E3 ubiquitin protein ligase 1)
- msl-2 (male-specific lethal 2)
- mura (murashka)
- Neurl4 (Neuralized E3 ubiquitin protein ligase 4)
- nopo (no poles)
- Pex10 (Peroxin 10)
- Pex12 (Peroxin 12)
- Pex2 (Peroxin 2)
- Pits (Protein interacting with Ttk69 and Sin3A)
- poe (purity of essence)
- Rabex-5 (Rabaptin-5-associated exchange factor for Rab5)
- Roc1b (Regulator of cullins 1b)
- Roc2 (Regulator of cullins 2)
- roq (roquin)
- sip3 (septin interacting protein 3)
- snky (sneaky)
- sordd1 (suppression of retinal degeneration disease 1 upon overexpression 1)
- sordd2 (suppression of retinal degeneration disease 1 upon overexpression 2)
- stc (shuttle craft)
- Taf1 (TBP-associated factor 1)
- tey (teyrha-meyrha)
- Topors (Topoisomerase I-interacting protein)
- Trc8 (TRC8 ring finger protein)
- Trim9 (Tripartite motif containing 9)
- Ubc10 (Ubiquitin conjugating enzyme 10)
- Ubr3 (Ubr3 ubiquitin ligase)
- vih (vihar)
- Wdr24 (WD repeat domain 24)

Identifier: GO:0004842
Parent terms: is a ubiquitin-like protein transferase activity
Child terms with annotated genes: ubiquitin protein ligase activity (156); ubiquitin conjugating enzyme activity (27)
